# aspiration

Organism: Homo sapiens
Source: Harmonizome dataset GeneRIF Biological Term Annotations
Set type: biological term
Association: gene-biological term associations from literature-supported statements describing functions of genes
Measurement: association by literature curation

Inspiration of a foreign object into the airway. (Human Phenotype Ontology, HP_0002835)

Genes (26):
- BCL10 (BCL10 immune signaling adaptor)
- BIRC5 (baculoviral IAP repeat containing 5)
- BRAF (B-Raf proto-oncogene, serine/threonine kinase)
- CEACAM5 (CEA cell adhesion molecule 5)
- CXCL12 (C-X-C motif chemokine ligand 12)
- ERBB2 (erb-b2 receptor tyrosine kinase 2)
- GPC3 (glypican 3)
- IL17A (interleukin 17A)
- ITGB1 (integrin subunit beta 1)
- ITGB3 (integrin subunit beta 3)
- ITGB4 (integrin subunit beta 4)
- KIT (KIT proto-oncogene, receptor tyrosine kinase)
- KRAS (KRas proto-oncogene, GTPase)
- LEP (leptin)
- MIR146B (microRNA 146b)
- MIR155 (microRNA 155)
- MIR197 (microRNA 197)
- MIR21 (microRNA 21)
- MIR221 (microRNA 221)
- MIR222 (microRNA 222)
- MIR328 (microRNA 328)
- PPARG (peroxisome proliferator activated receptor gamma)
- RET (ret proto-oncogene)
- SCGB1A1 (secretoglobin family 1A member 1)
- TAC1 (tachykinin precursor 1)
- WFDC2 (WAP four-disulfide core domain 2)
